Organism: Homo sapiens
Source: Enrichr library ENCODE and ChEA Consensus TFs from ChIP-X
Set type: target genes near binding peaks of a transcription factor in ChIP experiments

Genes (2082):
AAAS, AAK1, AAR2, ABCD4, ABHD13, ABHD17A, ACAD11, ACBD3, ACBD5, ACO2, ACOT8, ACOX3, ACP2, ACSF3, ACTR2, ACVR2A, ADAM17, ADAT1, ADAT2, ADO, ADPRM, ADPRS, ADRM1, ADSL, AFG1L,
AFG2A, AFG2B, AFTPH, AGGF1, AGK, AGO3, AHSA1, AKAP10, AKAP17A, AKT1S1, AKTIP, ALDH16A1, ALG10, ALG10B, ALG3, ALKBH1, ALKBH3, ALYREF, AMD1, ANAPC11, ANAPC15, ANAPC5, ANKHD1, ANKHD1-EIF4EBP3, ANKIB1,
ANKRD13D, ANKRD16, ANKRD24, ANKRD40, ANKRD42, ANKS1A, ANKS3, ANTKMT, AP1AR, AP1B1, AP1M1, AP2A1, AP2S1, AP3S1, AP3S2, AP4M1, AP5M1, AP5Z1, APBA3, APEH, APH1A, APMAP, APOM, APPL2, APTX,
AQR, AREL1, ARF4, ARFGAP1, ARFIP1, ARFIP2, ARFRP1, ARHGAP1, ARID3B, ARID4B, ARIH2, ARIH2OS, ARK2N, ARL14EP, ARL16, ARL5B, ARL6IP4, ARMC5, ARPC2, ARPC3, ARPC5L, ARPP19, ARRDC1-AS1, ARV1, ASAH2B,
ASB1, ASB16-AS1, ASB3, ASB6, ASB8, ASXL1, ATE1, ATF4, ATG101, ATG12, ATG16L1, ATG2B, ATG5, ATP13A1, ATP5F1E, ATP5ME, ATP5MK, ATP5PD, ATP5PF, ATP6V1A, ATP6V1D, ATP6V1G2, ATXN2, AUP1, AURKAIP1,
AZI2, B3GAT3, B4GALT7, B9D1, BABAM1, BABAM2, BACC1, BAG1, BAG4, BANF1, BANP, BBIP1, BBS10, BBS4, BCDIN3D, BCL2L13, BECN1, BET1L, BFAR, BIN3, BIRC6, BLOC1S6, BLZF1, BMS1, BMS1P4,
BNIP2, BOD1L1, BORCS8, BORCS8-MEF2B, BPGM, BRD9, BRF2, BRIX1, BRWD3, BTF3, BUB3, BUD31, BYSL, C10orf88, C11orf24, C12orf60, C16orf46, C17orf100, C17orf75, C18ORF21, C19orf25, C19orf47, C19orf53, C1orf122, C1orf52,
C1orf74, C1QBP, C20orf144, C22orf46P, C2CD3, C2orf42, C2orf68, C3orf18, C3orf38, C5orf22, C5orf34, C6orf120, C6orf89, C8orf33, C8orf76, C8orf82, CAAP1, CACYBP, CAGE1, CALR3, CALU, CAP1, CAPZB, CARD8, CARD8-AS1,
CARS1, CATSPERD, CBLL1, CBX8, CCAR2, CCDC102B, CCDC137, CCDC14, CCDC142, CCDC157, CCDC174, CCDC22, CCDC25, CCDC28A, CCDC47, CCDC51, CCDC57, CCDC71, CCDC77, CCDC85B, CCDC9, CCDC90B, CCDC97, CCNC, CCNK,
CCNL2, CCNT1, CCP110, CCT6B, CCT7, CCZ1, CCZ1B, CD2BP2, CDC123, CDC16, CDC26, CDC37, CDC37L1, CDC40, CDC45, CDC50A, CDCA3, CDCA5, CDK11B, CDK13, CDK5, CDK5RAP1, CDK7, CDK9, CDKL3,
CDPF1, CENPP, CENPQ, CENPT, CEP41, CEP44, CEP57, CEP95, CES2, CFAP298, CFAP57, CFAP61, CFL1, CGGBP1, CHAMP1, CHCHD2, CHCHD4, CHCHD5, CHEK2, CHERP, CHMP1A, CHMP2A, CHMP5, CHPF, CHPF2,
CHTF8, CHUK, CIAO1, CIAO2A, CIAO2B, CINP, CIRSR, CKS1B, CLASRP, CLCN2, CLCN6, CLINT1, CLNS1A, CLPTM1L, CLTC, CNOT10, CNST, CNTROB, COA1, COA4, COA5, COA6, COG1, COG3, COG8,
COMMD2, COMMD5, COPA, COPE, COPS2, COPS3, COPS7A, COPS7B, COPS8, COPS9, COQ4, COX10, COX14, COX15, COX16, COX5B, COX6A1, COX6B1, COX7A2, COX7C, COX8A, CPEB4, CPPED1, CPSF1, CPSF3,
CPSF7, CPT2, CPTP, CRADD, CREB3, CRK, CRTC2, CSAD, CSNK1A1, CSNK1G1, CSNK2A1, CSTF2, CSTF2T, CSTF3, CSTPP1, CTDNEP1, CTNS, CTR9, CTU1, CUL4A, CUTC, CWC15, CWC22, CWC25, CYB561A3,
CYB561D2, CYP4V2, CYREN, CYSRT1, CYTH2, DAPK3, DBNL, DCAF10, DCAF13, DCAF7, DCDC1, DCP1A, DCTN3, DCTN5, DCUN1D5, DDA1, DDOST, DDX1, DDX18, DDX19A, DDX21, DDX24, DDX27, DDX39B, DDX42,
DDX46, DDX47, DDX49, DDX5, DDX50, DDX55, DDX56, DENND4B, DERL2, DGUOK, DHPS, DHX30, DHX33, DHX36, DHX38, DHX57, DHX8, DIABLO, DIAPH1, DIAPH3, DIS3, DIS3L2, DISP1, DLST, DMAP1,
DMTF1, DMWD, DNAAF2, DNAAF5, DNAAF8, DNAJA1, DNAJB14, DNAJB6, DNAJB9, DNAJC14, DNAJC2, DNAJC24, DNAJC25, DNAJC25-GNG10, DNAJC7, DNLZ, DNTTIP2, DPAGT1, DPCD, DPH2, DPH3, DPH7, DPM1, DPM2, DPM3,
DPP8, DPP9, DPY19L3, DPY19L4, DR1, DRG2, DROSHA, DSTYK, DTD1, DTWD1, DUS1L, DUS3L, DXO, DYNLT2, E2F4, EAF1, EARS2, EBNA1BP2, ECD, ECE2, EDC3, EDC4, EDEM3, EDRF1, EEF1B2,
EEFSEC, EFCAB7, EHMT1, EIF1, EIF1AD, EIF2A, EIF2B1, EIF2B2, EIF2S1, EIF3D, EIF3F, EIF3G, EIF3H, EIF3I, EIF3L, EIF3M, EIF4A1, EIF4E2, EIF5B, EIF6, EIPR1, ELAC1, ELAC2, ELAVL1, ELK4,
ELMOD2, ELOA, ELOC, ELP2, ELP5, ELP6, EMC3, EMC4, EMC7, EME1, EME2, EMG1, ENDOV, ENTR1, ENY2, EPN1, ERBB2, ERCC3, ERCC6, ERCC6L2, ERCC6L2-AS1, ERGIC3, ERH, ERI1, ERI2,
ERLEC1, ERLIN2, ERMARD, ERP44, ESCO2, ETF1, ETV3, EXD2, EXD3, EXO1, EXOC1, EXOC2, EXOC3, EXOC3-AS1, EXOC5, EXOSC3, EXOSC4, EXOSC6, EYA3, FAF2, FAM114A2, FAM120A, FAM120AOS, FAM120B, FAM149B1,
FAM168A, FAM227B, FAM234A, FAM32A, FAM76B, FAM8A1, FAM91A1, FANCD2, FANCI, FANCM, FARSA, FASTKD4, FASTKD5, FBH1, FBXL12, FBXL15, FBXL18, FBXL6, FBXL9P, FBXO22, FBXO28, FBXO36, FBXO38, FBXO45, FBXO8,
FBXW11, FBXW2, FBXW8, FBXW9, FCF1, FDXACB1, FEM1A, FEM1B, FEN1, FERRY3, FIBP, FIS1, FIZ1, FKBP2, FKBP3, FLAD1, FLJ21408, FLJ37035, FMC1, FOXA3, FOXH1, FOXRED1, FRA10AC1, FRS2, FTSJ3,
FUBP3, FYRD1, G2E3, G3BP1, GABARAPL2, GABPA, GALK2, GAR1, GATAD1, GATB, GBA2, GCC2, GCFC2, GCN1, GDAP1, GDAP2, GDF9, GEMIN6, GEMIN7, GEMIN8, GFM1, GFM2, GGA1, GGPS1, GIN1,
GINS2, GLI4, GLRX5, GLT8D1, GLYCTK, GMPR2, GNAI3, GNG3, GNL2, GNPTG, GOLGA1, GOLGA3, GOLGB1, GOSR1, GOSR2, GPALPP1, GPATCH4, GPATCH8, GPBP1L1, GPR108, GPS1, GPS2, GRPEL2, GSK3B, GSPT1,
GSTCD, GTF2A2, GTF2F1, GTF2H1, GTF2H3, GTF3C1, GTF3C3, GTF3C5, GTPBP4, GUCD1, GUSBP1, GYS1, HARS1, HARS2, HAT1, HAUS6, HCCS, HCG18, HDAC8, HDHD2, HELQ, HEMK1, HGS, HIF1AN, HIGD2A,
HIGD2B, HIKESHI, HIRA, HLCS, HMBOX1, HMG20A, HMGXB3, HNRNPA1L2, HNRNPC, HNRNPD, HNRNPUL1, HNRNPUL2, HNRNPUL2-BSCL2, HOMER1, HPD, HPS5, HRAS, HSBP1, HSCB, HSP90B1, HSPA5, HSPBP1, HSPD1, HSPE1, HSPE1-MOB4,
HTRA2, HUS1, HYCC2, IARS2, IDH3B, IER2, IFI27L1, IFT20, IFT46, IFT56, IFT70A, IFT70B, IFT74, IFTAP, IGHMBP2, IMPACT, INCENP, ING4, INO80B, INO80B-WBP1, INO80C, INPP5K, INSIG2, INTS1, INTS11,
INTS12, INTS14, INTS4, INTS5, INTS9, INVS, IPO4, IPO7, IPPK, IQCK, IQGAP3, IRF2BP1, ISCU, ISG20L2, ISY1, ISY1-RAB43, ITGB1BP1, ITGB3BP, ITPA, JAGN1, JMJD4, JMJD6, JOSD2, JPX, JRK,
JUNB, KAT5, KAT6A, KAT8, KATNIP, KBTBD4, KCTD10, KCTD2, KCTD5, KDM4D, KDM5A, KHDC4, KIAA0319L, KIAA0825, KIAA1958, KIF22, KIF23, KIF9, KLHDC2, KLHDC3, KLHDC4, KLHL17, KLHL18, KLHL20, KLHL28,
KMT5A, KNOP1, KNSTRN, KRIT1, KRR1, KRT10-AS1, KYAT1, LAMTOR3, LAMTOR5, LARP4, LARS1, LAS1L, LDAH, LEPROTL1, LETM1, LIG4, LIN37, LINC00265, LINC00339, LINC00526, LINC00652, LINC01547, LLPH, LMAN2, LNP1,
LOC100128398, LOC100130950, LOC100131564, LOC100131691, LOC100133315, LOC100270804, LOC100272217, LOC100288842, LOC100289361, LOC100294362, LOC100506083, LOC100507250, LOC100507462, LOC100507564, LOC143666, LOC148413, LOC642852, LOC644656, LOC644961, LOC652276, LOC728613, LOC81691, LONP1, LRIF1, LRRC41,
LRRC47, LRRC49, LRRC56, LRRC58, LRRC8A, LRRFIP2, LRTOMT, LRWD1, LSG1, LSM1, LSM3, LTN1, LTV1, LUC7L, LUC7L2, LUZP6, LYAR, LYPLA2, LYRM7, LYSET, LYSMD1, LZIC, LZTFL1, M6PR, MAEA,
MAF1, MAGEF1, MAGOH, MAIP1, MAK16, MALSU1, MAN2C1, MANBAL, MANF, MAP2K5, MAP3K11, MAP3K7, MAPK1IP1L, MAPK7, MAPK8IP3, MAPKAP1, MARCHF6, MARK3, MARS1, MASTL, MBD1, MBD5, MBTPS2, MCAT, MCEE,
MCM3AP, MCM7, MCM8, MCRS1, MDH1, MDH2, MDM4, MDN1, MEA1, MED10, MED14, MED15, MED17, MED18, MED20, MED23, MED29, MED31, MED6, MED8, MEIG1, MEN1, METTL14, METTL17, METTL18,
METTL23, METTL25B, METTL2A, METTL2B, METTL3, METTL6, METTL9, MFAP1, MFAP3, MFSD11, MGAT1, MGAT2, MIB2, MIEF1, MIGA1, MIMS1, MINDY3, MINPP1, MIR1181, MIR2861, MIR3124, MIR320A, MIR3656, MIR3928, MIR3960,
MIR425, MIR4258, MIR4519, MIR4638, MIR4664, MIR4678, MIR4727, MIR4754, MIR611, MIR659, MIS12, MITD1, MKRN1, MKRN2, MLEC, MLF2, MLLT1, MMUT, MOAP1, MOB4, MOCS3, MOGS, MON1B, MORC3, MORN1,
MORN2, MOSMO, MPHOSPH10, MPLKIP, MPPE1, MPZL3, MRM2, MRPL1, MRPL12, MRPL13, MRPL16, MRPL20, MRPL21, MRPL23, MRPL24, MRPL27, MRPL28, MRPL3, MRPL30, MRPL33, MRPL39, MRPL40, MRPL43, MRPL44, MRPL47,
MRPL48, MRPL51, MRPL53, MRPL54, MRPL58, MRPS10, MRPS18A, MRPS18C, MRPS21, MRPS22, MRPS23, MRPS31, MRPS33, MRPS34, MSANTD2, MST1, MTBP, MTERF1, MTERF4, MTF1, MTG1, MTG2, MTHFR, MTIF2, MTMR14,
MTMR4, MTMR9, MTOR, MTPN, MTR, MTRF1, MTRF1L, MTTP, MTX2, MUL1, MUS81, MVB12A, MYBBP1A, MYL12A, MYL12B, MYL6B, MYO19, MZF1, NAA20, NAA50, NAA60, NABP2, NACA, NARS1, NAXD,
NCAPD2, NCBP1, NCBP2, NCDN, NCLN, NCOR1, NCSTN, NDE1, NDOR1, NDUFA12, NDUFA13, NDUFAF1, NDUFAF8, NDUFB3, NDUFB5, NDUFB6, NDUFB7, NDUFB9, NDUFC2, NDUFC2-KCTD14, NDUFS1, NDUFS3, NDUFS7, NECAP2, NEDD1,
NEDD8, NEDD8-MDP1, NEK9, NELFB, NFATC2IP, NFKBIL1, NFS1, NFX1, NFXL1, NGDN, NGRN, NIF3L1, NIFK, NIP7, NIPBL, NIT1, NKAP, NKAPD1, NKAPP1, NKIRAS1, NKIRAS2, NME1, NME1-NME2, NME3, NME7,
NMNAT1, NOC2L, NOC3L, NOL10, NOL12, NOL7, NOL8, NOLC1, NOM1, NOP10, NOP14-AS1, NOP16, NOP53, NOSIP, NOXA1, NPLOC4, NPRL2, NR1H2, NR1H3, NSA2, NSL1, NSMCE1, NSUN5, NSUN6, NT5C,
NTAN1, NTHL1, NUBP2, NUDCD1, NUDCD3, NUDT1, NUDT21, NUDT22, NUDT5, NUDT6, NUF2, NUFIP1, NUP107, NUP153, NUP155, NUP214, NUP35, NUP37, NUP54, NUTF2, NVL, NXT1, NXT2, OCIAD1, ODAD3,
OGFOD1, OGFOD2, OPA1, ORC1, ORC3, ORC4, OSBPL11, OSGEPL1, OST4, OTUB1, OTUD5, OTUD7B, OVCA2, OXLD1, OXNAD1, OXSR1, P4HB, PAAF1, PAF1, PAFAH1B2, PAK1IP1, PALB2, PANK3, PARL, PARP4,
PARPBP, PAXBP1-AS1, PCBP1, PCBP2, PCED1A, PCID2, PCNP, PCNX3, PCSK7, PCYT1A, PDAP1, PDCD10, PDCD11, PDCD2, PDCD6, PDCD6IP, PDCD7, PDE12, PDE6D, PDF, PDPK1, PDSS1, PEAK1, PEF1, PEMT,
PET100, PEX1, PEX12, PEX13, PEX16, PEX26, PEX3, PEX6, PFDN2, PFKM, PFN1, PGAM5, PGAP3, PGGT1B, PGK1, PGS1, PHAX, PHB2, PHF23, PHF5A, PHKA2, PHRF1, PHTF2, PIBF1, PICK1,
PIGC, PIGG, PIGL, PIGM, PIGO, PIGQ, PIGT, PIGW, PIGY, PIH1D1, PIH1D2, PIK3C3, PIK3R4, PLAA, PLD3, PLEKHJ1, PLEKHM3, PLGRKT, PLOD3, PLPBP, PLPP6, PMM2, PMPCA, PMPCB, PMS2P3,
PNISR, PNKP, PNPLA4, POFUT2, POLDIP2, POLDIP3, POLL, POLQ, POLR1B, POLR1C, POLR2C, POLR2H, POLR2K, POLR2M, POLR3A, POLR3B, POLR3D, POLRMT, POMP, POP4, PPAN, PPAN-P2RY11, PPHLN1, PPIB, PPID,
PPIG, PPIH, PPIL1, PPIL2, PPIL3, PPM1G, PPME1, PPP1R12C, PPP2R5E, PPP4C, PPP6C, PRADC1, PRCP, PRDM15, PRDX5, PRELID1, PRKAB1, PRKAG1, PRKAR1B, PRKCSH, PRPF18, PRPF19, PRPF3, PRPF38A, PRPF4,
PRPF6, PRRG2, PRSS27, PSCA, PSENEN, PSMA6, PSMB1, PSMB3, PSMB4, PSMB7, PSMC1, PSMC2, PSMC3, PSMC3IP, PSMC4, PSMC5, PSMD11, PSMD12, PSMD13, PSMD14, PSMD7, PSMD9, PSME3, PSMG3, PTAR1,
PTK2B, PTRH2, PUF60, PUM3, PURB, PUS10, PYCR2, PYGO2, QPCTL, R3HCC1L, RAB11A, RAB11B, RAB12, RAB18, RAB24, RAB2B, RAB40C, RAB5A, RAB5C, RAB5IF, RAB7A, RABGEF1, RAC1, RACK1, RAD1,
RAD23A, RAD51AP1, RALA, RAMAC, RANBP1, RAP2C, RARS1, RARS2, RBAK, RBAK-RBAKDN, RBBP4, RBBP5, RBKS, RBM28, RBM3, RBM34, RBM48, RBM6, RBSN, RECQL5, RER1, REXO4, RFC2, RFC4, RFNG,
RFXANK, RGL2, RGP1, RGS5, RHOT2, RIC8A, RIOK1, RMDN1, RMND1, RMND5B, RNASEH1, RNF121, RNF123, RNF13, RNF167, RNF185, RNF20, RNF214, RNF25, RNF4, RNF6, RNMT, RNU12, RNU6ATAC, ROMO1,
RPA2, RPE, RPF1, RPF2, RPIA, RPL15, RPL18A, RPL27, RPL28, RPL29, RPL30, RPL31, RPL32, RPL32P3, RPL34, RPL35, RPL36AL, RPL37, RPL38, RPL4, RPL41, RPL6, RPL8, RPLP2, RPP14,
RPRD1B, RPS13, RPS14, RPS15, RPS16, RPS19, RPS19BP1, RPS20, RPS21, RPS25, RPS26, RPS27, RPS3, RPS3A, RPS5, RPS6, RPS6KC1, RPS7, RPSA, RRAS, RRN3, RRP12, RRP15, RRS1, RSBN1,
RSL1D1, RSL24D1, RSPH3, RTEL1, RTEL1-TNFRSF6B, RTF2, RTTN, RUSF1, RUVBL1, RUVBL2, RWDD4, SACK1H, SAMD10, SAMD4B, SAMM50, SAP30BP, SAP30L, SAR1A, SAR1B, SART1, SART3, SASS6, SBDS, SBDSP1, SCAF1,
SCAND1, SCAND2P, SCARNA13, SCARNA16, SCLY, SCNM1, SCO1, SCRN3, SDAD1, SDF2, SDHAF2, SDHC, SDHD, SDR39U1, SEC11A, SEC13, SEC14L1, SEC22B, SEC23IP, SEC24A, SEC24C, SEC31A, SEC61G, SECISBP2, SELENOH,
SELENOK, SELENOO, SENP1, SENP5, SENP7, SERBP1, SERP1, SERPINI1, SETD3, SETD6, SETX, SF3A1, SF3A2, SF3A3, SF3B2, SF3B4, SF3B6, SFSWAP, SFT2D1, SFT2D3, SGSM2, SGTA, SH2B1, SH3BP5L, SHARPIN,
SHC1, SHOC2, SHPK, SHQ1, SIRAL2, SIRT3, SIRT6, SLC15A4, SLC20A2, SLC25A11, SLC25A32, SLC25A44, SLC25A46, SLC25A53, SLC25A6, SLC30A6, SLC30A9, SLC33A1, SLC35A2, SLC35A3, SLC35B4, SLC35E1, SLC35H1, SLC38A10, SLC39A13,
SLC39A3, SLC39A6, SLC39A9, SLC44A1, SLC4A1AP, SLC4A2, SLC52A2, SLC60A2, SLC75A1, SLF1, SLIRP, SLU7, SLX9, SMARCD1, SMARCD2, SMCR8, SMG7, SMG7-AS1, SMG8, SMIM12, SMIM15, SMIM19, SMIM26, SMIM7, SMU1,
SMUG1, SNAP47, SNAPC4, SNF8, SNHG10, SNHG20, SNHG6, SNIP1, SNORA14B, SNORA6, SNORA7A, SNORD105, SNORD15A, SNORD18A, SNORD54, SNORD60, SNORD95, SNRNP200, SNRNP27, SNRPA1, SNRPB, SNRPB2, SNRPC, SNRPD1, SNRPD2,
SNRPD3, SNRPE, SNU13, SNW1, SNX1, SNX16, SNX29, SP2, SP3, SPATA2, SPATA33, SPCS1, SPG11, SPICE1, SPPL2A, SPSB3, SPTY2D1, SRA1, SRBD1, SRFBP1, SRM, SRP14, SRP19, SRP54, SRP72,
SRPRA, SRSF2, SSBP1, SSR2, SSR3, SSRP1, STAM2, STAMBP, STARD3, STK11IP, STK36, STK38L, STK4, STMP1, STOML1, STOML2, STRAP, STUB1, STX10, STX16, STX16-NPEPL1, STX18, STX4, STX5, STYXL1,
SUGCT, SUGT1, SUMO1, SUPT16H, SUPT20H, SUPT4H1, SUPT6H, SUPT7L, SURF1, SURF2, SURF6, SWT1, SYF2, SYMPK, SYNJ1, SYNJ2BP, SYVN1, SZT2, TACC3, TACO1, TAF10, TAF11, TAF12, TAF13, TAF1A,
TAF1C, TAF2, TARS2, TASP1, TATDN1, TATDN3, TAX1BP1, TBC1D13, TBC1D15, TBC1D17, TBC1D19, TBC1D22A, TBL3, TBP, TBPL1, TCEANC2, TCOF1, TDG, TECPR1, TECPR2, TEDC1, TEFM, TENT2, TEPSIN, TERF2,
TEX22, TFB1M, TFB2M, TFG, TFIP11, TGS1, THADA, THAP1, THAP10, THAP11, THAP2, THAP5, THEM4, THG1L, THOC5, THSD1P1, THUMPD3, TIGD1, TIGD4, TIGD6, TIMM10, TIMM10B, TIMM13, TIMM29, TIMM8B,
TIMMDC1, TINF2, TIPRL, TLN1, TM2D1, TM2D3, TM9SF1, TM9SF2, TM9SF3, TMA16, TMA7, TMBIM6, TMCO1, TMED10, TMED7, TMEM101, TMEM102, TMEM115, TMEM127, TMEM128, TMEM129, TMEM138, TMEM161B, TMEM167A, TMEM179B,
TMEM186, TMEM198, TMEM198B, TMEM203, TMEM208, TMEM216, TMEM222, TMEM223, TMEM230, TMEM234, TMEM238, TMEM242, TMEM258, TMEM33, TMEM38A, TMEM41A, TMEM43, TMEM59, TMEM60, TMEM68, TMEM69, TMEM9B, TMF1, TMUB2, TMX3,
TNFAIP1, TNPO3, TNRC6A, TOB2P1, TOGARAM1, TOMM20, TOMM22, TOMM5, TOMM6, TOMM70, TOP3A, TOP3B, TOR1A, TOR1AIP1, TOR1AIP2, TOR1B, TOX4, TP53, TPD52L2, TPGS1, TPI1P2, TPRG1L, TPRKB, TPX2, TRA2B,
TRAF7, TRAIP, TRAPPC1, TRAPPC10, TRAPPC11, TRAPPC12, TRAPPC13, TRAPPC2B, TRAPPC4, TRAPPC6B, TRDMT1, TRIB3, TRIM16, TRIM23, TRIM35, TRIM41, TRIM44, TRIP12, TRIP13, TRIP4, TRMT10A, TRMT10C, TRMT11, TRMT112, TRMT13,
TRMT1L, TRMT2A, TRMT44, TRMT6, TRMU, TRPT1, TRRAP, TRUB2, TSC2, TSG101, TSLIG1, TSLIG2, TSLIG3B, TSNARE1, TSNAX, TSNAX-DISC1, TSR1, TSR3, TSSC4, TSSK6, TSTD2, TTC1, TTC13, TTC14, TTC17,
TTC31, TTC4, TTC9C, TTF1, TTI1, TTLL1, TTPAL, TUBGCP2, TUBGCP6, TUFM, TUSC2, TUT1, TUT7, TWNK, TXN2, TXNDC9, TXNL4B, TYW1, TYW1B, TYW2, TYW5, U2AF1L4, U2SURP, UBA2, UBA52,
UBAC1, UBALD1, UBE2F, UBE2F-SCLY, UBE2G2, UBE2J2, UBE2M, UBE2N, UBE2V1, UBE3B, UBE4A, UBFD1, UBL5, UBL7, UBLCP1, UBOX5, UBR4, UBR7, UBXN1, UBXN2B, UBXN6, UBXN8, UCK1, UFC1, UFD1,
UGGT1, UHMK1, UNC50, UQCC1, UQCC6, UQCR11, UQCRH, UQCRQ, URB1, URB1-DT, URM1, USE1, USF1, USP11, USP16, USP19, USP30, USP38, USP5, USPL1, UTP11, UTP23, UTP3, UTP4, UTP6,
UVSSA, VCPIP1, VIPAS39, VIRMA, VMA12, VMA21, VMP1, VPS13B, VPS16, VPS25, VPS26C, VPS37B, VPS37C, VPS45, VPS53, VPS9D1, VTA1, VTI1A, VWA8, WARS1, WASF1, WASH2P, WASHC3, WBP11, WBP1L,
WDPCP, WDR11, WDR18, WDR24, WDR25, WDR26, WDR27, WDR3, WDR31, WDR36, WDR37, WDR48, WDR53, WDR55, WDR70, WDR73, WDR74, WDR83OS, WRAP53, WRAP73, XAB2, XPC, XPOT, XRCC4, XRN2,
YAE1, YBEY, YIPF2, YIPF3, YIPF4, YJU2, YKT6, YME1L1, YRDC, YTHDF3, YWHAB, YY1, ZBED8L, ZBTB11, ZBTB26, ZBTB3, ZBTB43, ZBTB45, ZBTB49, ZBTB5, ZBTB6, ZC3H10, ZC3H13, ZC3HC1, ZCCHC7,
ZCCHC9, ZCRB1, ZDHHC4, ZDHHC6, ZDHHC7, ZER1, ZFC3H1, ZFP41, ZFP62, ZFP64, ZFP91, ZFPL1, ZGPAT, ZKSCAN1, ZKSCAN3, ZKSCAN4, ZKSCAN5, ZKSCAN8, ZMPSTE24, ZNF121, ZNF133, ZNF134, ZNF143, ZNF16, ZNF165,
ZNF17, ZNF174, ZNF180, ZNF184, ZNF195, ZNF2, ZNF200, ZNF202, ZNF221, ZNF226, ZNF227, ZNF229, ZNF23, ZNF235, ZNF24, ZNF251, ZNF252P, ZNF252P-AS1, ZNF26, ZNF263, ZNF266, ZNF274, ZNF276, ZNF284, ZNF3,
ZNF324B, ZNF333, ZNF34, ZNF343, ZNF384, ZNF394, ZNF397, ZNF398, ZNF408, ZNF410, ZNF416, ZNF419, ZNF420, ZNF425, ZNF446, ZNF45, ZNF460, ZNF461, ZNF485, ZNF490, ZNF497, ZNF511, ZNF512, ZNF517, ZNF518A,
ZNF524, ZNF530, ZNF543, ZNF547, ZNF557, ZNF561, ZNF564, ZNF579, ZNF580, ZNF581, ZNF594, ZNF598, ZNF599, ZNF605, ZNF606, ZNF616, ZNF622, ZNF623, ZNF646, ZNF653, ZNF668, ZNF669, ZNF670, ZNF670-ZNF695, ZNF687,
ZNF691, ZNF696, ZNF7, ZNF707, ZNF721, ZNF740, ZNF768, ZNF770, ZNF772, ZNF776, ZNF778, ZNF780B, ZNF787, ZNF79, ZNF791, ZNF805, ZNF815P, ZNF830, ZNF837, ZNF846, ZNHIT1, ZNHIT2, ZNRD2, ZPR1, ZRANB2,
ZSCAN20, ZSCAN22, ZSCAN25, ZSCAN9, ZSWIM3, ZSWIM8, ZWILCH

Set: GABPA_ENCODE
